# positive regulation of mesenchymal cell proliferation

Organism: Homo sapiens
Source: Harmonizome dataset GO Biological Process Annotations 2023
Set type: biological process
Association: gene-biological process associations from curated gene annotations
Measurement: association by literature curation

The process of activating or increasing the rate or extent of mesenchymal cell proliferation. Mesenchymal cells are loosely organized embryonic cells. (Gene Ontology, GO_0002053)

Genes (10):
- FGFR2 (fibroblast growth factor receptor 2)
- SHH (sonic hedgehog signaling molecule)
- MYC (MYC proto-oncogene, bHLH transcription factor)
- TGFBR2 (transforming growth factor beta receptor 2)
- LRP5 (LDL receptor related protein 5)
- STAT1 (signal transducer and activator of transcription 1)
- SOX9 (SRY-box transcription factor 9)
- CHRD (chordin)
- TBX1 (T-box transcription factor 1)
- PDGFA (platelet derived growth factor subunit A)

Link: http://amigo.geneontology.org/amigo/term/GO_0002053
